Gene list: nuclear replisome (GO:0043601)
Species: Danio rerio
Database: FishEnrichr library GO Cellular Component 2018
Set type: genes annotated to a Gene Ontology cellular component

Genes (11):
prim1, pola1, pole3, pole, nuggc, si:dkey-28b4, pold2, pold1, pole2, prim2, pola2
